# Inh L2-3 SST NMU, allen brain

Organism: Homo sapiens
Source: Human Reference Atlas ASCT+B tables
Organ: allen brain
References: Bakken, Trygve E et al. 2021. “Comparative Cellular Analysis of Motor Cortex in Human, Marmoset and Mouse.” Nature 598 (7879): 111–19. https://doi.org/10.1038/s41586-021-03465-8.; https://doi.org/10.1038/s41586-021-03465-8

Gene markers (3):
NOS1, PIEZO2, HPSE2

Located in: Primary motor cortex
